Therapeutic Target Database, literature-reported target

Drugs by highest clinical status
Investigative: ISIS 10639

Function: In the heterodimer, FOS and JUN/AP-1 basic regions each seems to interact with symmetrical DNA half sites. On TGF-beta activation, forms a multimeric SMAD3/SMAD4/JUN/FOS complex at the AP1/SMAD-binding site to regulate TGF-beta-mediated signaling. Has a critical function in regulating the development of cells destined to form and maintain the skeleton. It is thought to have an important role in signal transduction, cell proliferation and differentiation. In growing cells, activates phospholipid synthesis, possibly by activating CDS1 and PI4K2A. This activity requires Tyr-dephosphorylation and association with the endoplasmic reticulum. Nuclear phosphoprotein which forms a tight but non-covalently linked complex with the JUN/AP-1 transcription factor.
Class: mRNA target
Synonyms: Proto-oncogene c-Fos (mRNA); G0S7 (mRNA); G0/G1 switch regulatory protein 7 (mRNA); Cellular oncogene fos (mRNA); C-fos (mRNA)
Gene: FOS
Target: c-Fos messenger RNA (c-Fos mRNA)
